Organism: Sus scrofa
Source: Gene Ontology annotations
Aspect: biological process
Evidence codes: IEA electronic annotation; ISS sequence or structural similarity

Genes annotated directly (3):
- C3 (complement C3): involved in, IEA; ISS
- C5 (complement C5): involved in, IEA; ISS
- C7 (complement C7): involved in, IEA; ISS

Genes annotated directly: involved in, IEA (6):
- C2 (complement C2)
- C6 (complement C6)
- C8A (complement C8 alpha chain)
- C8B (complement C8 beta chain)
- C8G (complement C8 gamma chain)
- C9 (complement C9)

GO term: complement activation, GZMK pathway
Any process involved in the activation of any of the steps of the granzyme K pathway of the complement cascade which allows for the direct killing of microbes and the regulation of other immune processes.
Identifier: GO:0160257
Synonyms: complement activation, granzyme K pathway
Parent terms: is a complement activation; is a innate immune response
